Organism: Xenopus laevis
Source: Gene Ontology annotations
Aspect: cellular component
Evidence codes: IEA electronic annotation; ISS sequence or structural similarity

Genes annotated directly (1):
- mzt1.S (mitotic spindle organizing protein 1 S homeolog): part of, IEA; ISS

GO term: gamma-tubulin ring complex
A complex of gamma tubulin and associated proteins thought to be formed by multimerization of gamma-tubulin small complexes. An example of this structure is found in Schizosaccharomyces pombe.
Identifier: GO:0000931
Synonyms: gamma-TuRC
Parent terms: is a gamma-tubulin complex
